Organism: Homo sapiens
Source: Harmonizome dataset GeneRIF Biological Term Annotations
Set type: biological term
Association: gene-biological term associations from literature-supported statements describing functions of genes
Measurement: association by literature curation

Genes (100):
- COL17A1 (collagen type XVII alpha 1 chain)
- TLR5 (toll like receptor 5)
- TRPC3 (transient receptor potential cation channel subfamily C member 3)
- NCK1 (NCK adaptor protein 1)
- APOE (apolipoprotein E)
- VWF (von Willebrand factor)
- GCKR (glucokinase regulator)
- FN1 (fibronectin 1)
- RBP4 (retinol binding protein 4)
- CFHR1 (complement factor H related 1)
- PRG4 (proteoglycan 4)
- TREML1 (triggering receptor expressed on myeloid cells like 1)
- C1QB (complement C1q B chain)
- ITGA5 (integrin subunit alpha 5)
- THBS1 (thrombospondin 1)
- MAP2K3 (mitogen-activated protein kinase kinase 3)
- NCK2 (NCK adaptor protein 2)
- CAV1 (caveolin 1)
- MC4R (melanocortin 4 receptor)
- CXCL8 (C-X-C motif chemokine ligand 8)
- PLAUR (plasminogen activator, urokinase receptor)
- SHC1 (SHC adaptor protein 1)
- ADIPOQ (adiponectin, C1Q and collagen domain containing)
- RHOA (ras homolog family member A)
- PIK3CA (phosphatidylinositol-4,5-bisphosphate 3-kinase catalytic subunit alpha)
- TGFB1 (transforming growth factor beta 1)
- ICAM1 (intercellular adhesion molecule 1)
- MYLK (myosin light chain kinase)
- MAPK3 (mitogen-activated protein kinase 3)
- ITGAX (integrin subunit alpha X)
- SOX9 (SRY-box transcription factor 9)
- UMOD (uromodulin)
- ITGAV (integrin subunit alpha V)
- PODXL (podocalyxin like)
- ITGB1 (integrin subunit beta 1)
- CAMP (cathelicidin antimicrobial peptide)
- PLA2G7 (phospholipase A2 group VII)
- L1CAM (L1 cell adhesion molecule)
- CR1 (complement C3b/C4b receptor 1 (Knops blood group))
- WNT3A (Wnt family member 3A)
- CDH2 (cadherin 2)
- ILK (integrin linked kinase)
- TNF (tumor necrosis factor)
- IL1B (interleukin 1 beta)
- PIGR (polymeric immunoglobulin receptor)
- ST14 (ST14 transmembrane serine protease matriptase)
- CDH1 (cadherin 1)
- CCR5 (C-C motif chemokine receptor 5)
- ITGB2 (integrin subunit beta 2)
- LAMA3 (laminin subunit alpha 3)
- LTF (lactotransferrin)
- EGFR (epidermal growth factor receptor)
- VEGFA (vascular endothelial growth factor A)
- MAPK1 (mitogen-activated protein kinase 1)
- NRP1 (neuropilin 1)
- KRT4 (keratin 4)
- CD55 (CD55 molecule (Cromer blood group))
- SCD (stearoyl-CoA desaturase)
- ITGAM (integrin subunit alpha M)
- JUP (junction plakoglobin)
- GMFG (glia maturation factor gamma)
- IL10 (interleukin 10)
- SELE (selectin E)
- NCAM1 (neural cell adhesion molecule 1)
- GP1BA (glycoprotein Ib platelet subunit alpha)
- CFTR (CF transmembrane conductance regulator)
- MUC3A (mucin 3A, cell surface associated)
- ITGA6 (integrin subunit alpha 6)
- VNN2 (vanin 2)
- ITGA4 (integrin subunit alpha 4)
- HAMP (hepcidin antimicrobial peptide)
- IFNG (interferon gamma)
- MAP2K6 (mitogen-activated protein kinase kinase 6)
- SLC6A4 (solute carrier family 6 member 4)
- PPARG (peroxisome proliferator activated receptor gamma)
- MAPK14 (mitogen-activated protein kinase 14)
- ITGB5 (integrin subunit beta 5)
- HSP90B1 (heat shock protein 90 beta family member 1)
- ANGPTL4 (angiopoietin like 4)
- ADAMTS13 (ADAM metallopeptidase with thrombospondin type 1 motif 13)
- HIF1A (hypoxia inducible factor 1 subunit alpha)
- NFKB1 (nuclear factor kappa B subunit 1)
- LAMC2 (laminin subunit gamma 2)
- PAEP (progestagen associated endometrial protein)
- WNT16 (Wnt family member 16)
- MCAM (melanoma cell adhesion molecule)
- FTO (FTO alpha-ketoglutarate dependent dioxygenase)
- HBB (hemoglobin subunit beta)
- VCAM1 (vascular cell adhesion molecule 1)
- JAG1 (jagged canonical Notch ligand 1)
- IL1A (interleukin 1 alpha)
- LAMB3 (laminin subunit beta 3)
- C1QA (complement C1q A chain)
- CXCL12 (C-X-C motif chemokine ligand 12)
- ITGB3 (integrin subunit beta 3)
- AGER (advanced glycosylation end-product specific receptor)
- IL6 (interleukin 6)
- CD44 (CD44 molecule (IN blood group))
- CFH (complement factor H)
- CYP2D6 (cytochrome P450 family 2 subfamily D member 6 (gene/pseudogene))

Gene list: adherence
